microRNA set: EVA1C
Species: Homo sapiens
Database: miEAA, NPInter mature

microRNAs (3):
hsa-miR-129-5p hsa-miR-29a-5p hsa-miR-29b-2-5p
